hexosaminidase activity
Arabidopsis thaliana, Gene Ontology annotations

Catalysis of the cleavage of hexosamine or N-acetylhexosamine residues (e.g. N-acetylglucosamine) residues from gangliosides or other glycoside oligosaccharides.

Identifier: GO:0015929
Parent terms: is a hydrolase activity, hydrolyzing O-glycosyl compounds
Child terms with annotated genes: alpha-N-acetylglucosaminidase activity (1); beta-N-acetylhexosaminidase activity (3)
Aspect: molecular function
Evidence codes: IDA direct assay

Genes annotated directly (3):
- HEXO1 (beta-hexosaminidase 1): enables, IDA PMID:17636254
- HEXO2 (beta-hexosaminidase 2): enables, IDA PMID:17636254
- HEXO3 (beta-hexosaminidase 3): enables, IDA PMID:17636254

Further genes annotated to more specific terms (1):
- CYL1 (alpha-N-acetylglucosaminidase family / NAGLU family)
